Organism: Homo sapiens
Source: DisGeNET, all sources
Class: Congenital Abnormality

Score 0.3 or more (2):
GNAQ, IL17RC

Score 0.1 to 0.3 (6):
- PIK3CA (phosphatidylinositol-4,5-bisphosphate 3-kinase catalytic subunit alpha)
- MTOR (mechanistic target of rapamycin kinase)
- IL17A (interleukin 17A)
- RASA1 (RAS p21 protein activator 1)
- STAT1 (signal transducer and activator of transcription 1)
- NAA10 (N-alpha-acetyltransferase 10, NatA catalytic subunit)

Score below 0.1, mostly text-mined (32):
- AIRE (autoimmune regulator)
- IL17RA (interleukin 17 receptor A)
- IL22 (interleukin 22)
- STAT3 (signal transducer and activator of transcription 3)
- IL17F (interleukin 17F)
- IL12RB1 (interleukin 12 receptor subunit beta 1)
- TRAF3IP2 (TRAF3 interacting protein 2)
- ANGPT1 (angiopoietin 1)
- CCR6 (C-C motif chemokine receptor 6)
- EEF1A2 (eukaryotic translation elongation factor 1 alpha 2)
- EGF (epidermal growth factor)
- GNA11 (G protein subunit alpha 11)
- CXCR3 (C-X-C motif chemokine receptor 3)
- ICAM1 (intercellular adhesion molecule 1)
- IL10 (interleukin 10)
- KLRB1 (killer cell lectin like receptor B1)
- LRP2 (LDL receptor related protein 2)
- MAG (myelin associated glycoprotein)
- MYH9 (myosin heavy chain 9)
- MAPK8 (mitogen-activated protein kinase 8)
- TAC1 (tachykinin precursor 1)
- TEK (TEK receptor tyrosine kinase)
- TLR2 (toll like receptor 2)
- VWF (von Willebrand factor)
- MTA2 (metastasis associated 1 family member 2)
- AKT3 (AKT serine/threonine kinase 3)
- MCF2L (MCF.2 cell line derived transforming sequence like)
- BRD4 (bromodomain containing 4)
- NUDT11 (nudix hydrolase 11)
- CIAO3 (cytosolic iron-sulfur assembly component 3)
- CMC1 (C-X9-C motif containing 1)
- ZUP1 (zinc finger containing ubiquitin peptidase 1)

Disease: Capillary malformation (disorder)
UMLS: C0340803
